Set: p57
Species: Homo sapiens
Database: Harmonizome dataset GeneRIF Biological Term Annotations
Set type: biological term
Association: gene-biological term associations from literature-supported statements describing functions of genes
Measurement: association by literature curation

Genes (18):
- AKT1 (AKT serine/threonine kinase 1)
- CCND3 (cyclin D3)
- CD34 (CD34 molecule)
- CDKN1A (cyclin dependent kinase inhibitor 1A)
- CDKN1B (cyclin dependent kinase inhibitor 1B)
- CDKN1C (cyclin dependent kinase inhibitor 1C)
- CDKN2A (cyclin dependent kinase inhibitor 2A)
- CDKN2B (cyclin dependent kinase inhibitor 2B)
- COPS6 (COP9 signalosome subunit 6)
- CORO1A (coronin 1A)
- ERBB2 (erb-b2 receptor tyrosine kinase 2)
- EZH2 (enhancer of zeste 2 polycomb repressive complex 2 subunit)
- MIR222 (microRNA 222)
- MKI67 (marker of proliferation Ki-67)
- PCNA (proliferating cell nuclear antigen)
- PSMD9 (proteasome 26S subunit, non-ATPase 9)
- RHOA (ras homolog family member A)
- TP53 (tumor protein p53)
